Organism: Caenorhabditis elegans
Source: Gene Ontology annotations
Aspect: molecular function
Evidence codes: IBA biological aspect of ancestor; IDA direct assay; IEA electronic annotation; IMP mutant phenotype; ISS sequence or structural similarity

Genes annotated directly (5):
- acox-1.5 (putative acyl-coenzyme A oxidase acox-1.5): enables, IEA; IBA
- lbp-5: enables, IDA PMID:21697096; IBA; IEA
- acox-3 (Acyl-coenzyme A oxidase acox-3): enables, IEA; IBA
- acdh-11 (Acyl-CoA dehydrogenase family member 11): enables, IMP (has input undecanoyl-CoA) PMID:25981666
- far-2 (Fatty-acid and retinol-binding protein 2): enables, ISS PMID:12592563

Genes annotated directly: enables, IBA; IEA (4):
- lbp-6
- lbp-7
- lbp-8
- lbp-9

Genes annotated directly: enables, IBA (5):
acox-1.1 acox-1.2 acox-1.3 acox-1.4 acox-1.6

Further genes annotated to more specific terms (1):
- far-7

GO term: fatty acid binding
Binding to a fatty acid, an aliphatic monocarboxylic acids liberated from naturally occurring fats and oils by hydrolysis.
Identifier: GO:0005504
Parent terms: is a lipid binding; is a monocarboxylic acid binding
Child terms with annotated genes: long-chain fatty acid binding (2)
